# ABalaaa

Organism: Caenorhabditis elegans
Source: Alliance of Genome Resources curated wild-type expression

embryonic cell

Genes expressed here (4):
- ceh-37 (Homeobox domain-containing protein;Homeobox protein ceh-37): (Nematoda Life Stage, in situ reporter) PMID:26024448
- egl-18 (Putative transcription factor egl-18): (Nematoda Life Stage, in situ reporter) PMID:11532911
- lag-2 (Protein lag-2): (Nematoda Life Stage, in situ reporter) PMID:9012530
- elt-6 (Transcription factor elt-6): (Nematoda Life Stage, in situ reporter) PMID:11532911

Identifier: WBbt:0006216
Parent terms: is a embryonic cell
